Compound: levomethadone
Species: Rattus norvegicus
Database: DrugCentral

Targets (4):
- Oprd1 (opioid receptor, delta 1): pKi 8.7; gpcr
- Oprk1 (opioid receptor, kappa 1): pKi 8.7; gpcr
- Oprm1 (opioid receptor, mu 1): pKi 8.7; gpcr
- Sigmar1 (sigma non-opioid intracellular receptor 1): pKi 8.7; gpcr
